# cold acclimation

Organism: Mus musculus
Source: Gene Ontology annotations
Aspect: biological process
Evidence codes: IEA electronic annotation; IMP mutant phenotype; ISO sequence orthology

Any process that increases freezing tolerance of an organism in response to low, nonfreezing temperatures.

Genes annotated directly (3):
- Appl2 (adaptor protein, phosphotyrosine interaction, PH domain and leucine zipper containing 2): involved in, IMP PMID:29467283
- Prkaa1 (protein kinase, AMP-activated, alpha 1 catalytic subunit): involved in, ISO; IEA
- Saxo1 (stabilizer of axonemal microtubules 1): involved in, ISO

Identifier: GO:0009631
Parent terms: is a response to cold
